ZNF808 human tf ARCHS4 coexpression
Homo sapiens, Enrichr library ARCHS4 TFs Coexp

Set type: genes whose expression correlates most with the named gene across public RNA-seq samples
Resource: http://amp.pharm.mssm.edu/archs4

Genes (299):
MTCO1P28, HTRA4, SMCHD1, HELB, WHAMMP3, POU5F2, INO80C, ZNF969P, CACNB2, RELCH, GTF2H2C_2, ALPK1, PHC3, ATP6V0E1P1, DNAJC24, ZNF506, KDM7A, IKZF3, ZNF780A, HERC4, TMEM213, FRK, ZNF107, FTO, CHRNA7,
MYO9A, TANGO6, DENND2C, RP3-449O17.1, AC005176.2, GSTO2, SLC35E3, SMG1P2, TIGD1, RP11-1023L17.1, ATXN7, B4GALNT2, AGO3, RP11-568K15.1, UBE3A, SYNE2, ZNF470, MAPK1IP1L, RP11-44F14.1, INPP5B, LYRM7, DCAF10, SCAND2P, ZNF483, ZNF814,
MINDY2, ZNF445, WHAMM, ARID1B, FBXL20, F2RL3, RALGAPA1, ZNF548, VPS13B, AP000347.2, SMG1P3, RP1-76C18.1, CCDC198, MYCBP2, OTUD3, VCPIP1, BMS1P1, LDHAL6CP, PUS7L, UBR2, HMBOX1, ASB3, EPC1, AP006285.1, FRA10AC1,
IGFL4, MTMR6, SCAF8, UTRN, SLFN12L, AAK1, DDHD1, SCAF11, ZFP30, GALR1, CYP3A43, ZNF681, SPRYD4, CYP46A1, PKD1L2, RICTOR, ZNF26, DLEU1, MORN3, SUZ12P1, SPG11, RP11-307A17.2, ZNF8, ZNF525, TAOK1,
ZNF562, OSGEPL1, RP11-484L7.2, ZNF292, ZBTB37, CXXC4, SPATA6L, HCAR1, ADAMTSL3, DIP2C-AS1, AP4S1, TUT4, ZBTB24, N4BP2L2, AKAP9, AC110926.4, CCDC125, SDHAF4, NPAP1, AKR1B15, FOXL2NB, MTMR9, PNISR, NUP50, HAPSTR1,
SCIMP, AKAP13, CCDC122, CYB5R5, KIAA1328, CREB1, KAT6A, AP003068.18, ZNF37A, FAM241A, CDKL5, CHFR, RDH13, ZNF665, ZNF141, ZNF675, ZNF486, H3-7, ZNF460, LNPEP, RP11-455G16.1, TUT7, ZNF611, KANSL3, ZNF280D,
CYB5R4, TRPM7, SFT2D2, VPS13C, MR1, RNF125, USP25, ANKRD44, PIKFYVE, ZNF600, CNOT4, HELZ, ZNF236, HERC1, TSSK4, MAT2A, CEP192, SP100, C9orf85, ZNF891, RP11-437B10.1, ZNF518B, ASH1L, RP11-758N13.3, MACF1,
TMEM14EP, ASPA, ZNF716, RP5-1132H15.2, MCF2L2, ZNF264, SCLT1, ZNF37BP, ZNF610, FAM204A, ITGA4, LHFPL5, ZBTB43, ZNF572, ATM, NFATC3, SMG1P1, ZNF431, KLRD1, ZNF207, RGPD5, FAM228B, PPP6R3, LUC7L3, XRN1,
ZNF850, SMAD2, ANKRD36BP2, S100PBP, RRN3P1, ZBTB25, KMT2C, LOC440461, PDE4DIPP4, RP11-9J18.1, FNTA, MAP3K1, STAG3L2, NPFFR1, GTF2H2C, ZNF713, HLA-L, CHD9, BAZ2B, PTPRC, SMG1, XKR9, PTCHD1, MCM9, REV3L,
BLOC1S6, CABP4, SLC60A2, TRIP11, RESF1, USP15, ZNF841, WDPCP, PARP15, MGA, CCDC171, PPIP5K2, DMAC2L, SETX, STK4, BMS1P4, OLA1P3, MITD1, RP11-619A10.1, CFLAR, BLTP1, ZNF587, USF3, TNRC6B, C4orf36,
ZBTB8B, ERV3-1, ZNF789, FSIP2, BMS1P2, ZNF813, ABCC13, ODF2L, NOTCH2NLA, BBIP1, RPS6KA5, MYLK3, ZNF91, PDCD6IPP2, ACOT11, MBD5, CYSLTR1, ACOXL, MDM4, TPTE2P2, RPAP2, MPV17L, DSTNP2, SF3B1, TEX9,
GVINP1, ZNF844, AC094019.4, OR7D2, GPATCH2L, PDP2, NIPBL, AP000769.1, C2orf92, PPM1A, LYST, EPM2AIP1, CSPG4P12, PARGP1, ZC3H12D, CTC-281F24.3, ZNF101, ZNF529, ZNF782, TMEM212, BIRC6, XX-CR54.1, DGKE, RBL1
